Set: carrying
Species: Homo sapiens
Database: Harmonizome dataset GeneRIF Biological Term Annotations
Set type: biological term
Association: gene-biological term associations from literature-supported statements describing functions of genes
Measurement: association by literature curation

Genes (657):
KCNH2, LPL, F2, BDNF, HTT, INSR, SRSF2, SLC47A1, MIR34A, WAS, COL4A5, NOTCH3, CENPA, ITGB3, HNF4A, GBA1, LRRK2, XRCC5, BRAF, CTLA4, CYLD, ARMS2, PIK3R2, TNFRSF10A, THBD,
HLA-A, HOXD10, CDKN2B-AS1, SCN5A, PRNP, GLO1, PSAP, PGM1, NRAS, IKBKG, NPHS2, MIR146A, RP1L1, DMP1, KCNQ4, TSHR, MAPK8, NOS3, UGT1A9, KRT9, IFNL3, DCTN1, HLA-C, GSTM3, ORC4,
OPRM1, PDGFRA, WNT3, GHRL, ADRA1A, SFTPA1, FEN1, GSTT1, TLR3, EPCAM, COL7A1, TPMT, SHANK3, RPGR, PHOX2B, GP1BA, SCNN1A, CYP2C8, CYP2E1, STX5, CDH13, TPH1, PROCR, MYBPC3, TNFSF15,
POU3F4, EPHA7, RMI1, LDLR, IREB2, C9orf72, CHEK2, RELA, ATM, GSK3B, STIL, SLC1A2, HP, TRG-CCC1-1, EHMT1, MYH9, IL9, FGG, LRP8, SLC11A1, VKORC1, COL6A2, RNU4ATAC, NOTCH1, PTGIR,
DEFB1, XRCC1, GLC1C, FAS, HTRA2, PCSK9, ACADVL, KIR2DL3, ADRA2A, SLC7A14, CFI, MTNR1B, IL12RB1, NR1I2, PGR, CDKAL1, CYP17A1, TLR4, HMGCL, AFF1, USH2A, LIG1, UBASH3A, TTR, PTEN,
AURKA, TLR2, INHA, CHRNA3, MT-ND1, UBE3A, SMARCB1, NR0B1, XRCC4, GRN, RYR2, MT-TL1, SP3, SPINK1, RP2, DKK1, HDAC1, GNPTAB, ZC3H7B, CCL5, MAML2, KCNQ2, DPP9, F5, SLC17A3,
SLC9A6, FGFR3, GJC2, JARID2, APEX1, APOA1, PROK2, RYR1, CYP2A13, C19orf12, MMP9, TBX1, CTHRC1, CYP2C9, BCL6, AS3MT, CFH, ESR2, ADIPOQ, CPT1A, NTF3, SPEN, SLC1A1, ERCC1, COL11A2,
GRIN2B, PAX4, NOD2, PCSK1, NPHS1, DNA2, FN1, ABCA1, TGFB1, ABCB11, HLA-DRB3, MX2, F9, SLC6A4, LIPC, HBB, CD3G, AHSG, EIF4EBP1, G6PD, FPR1, SCARB1, TUBB1, MTHFR, ABCB1,
NTRK3, KIR3DL1, IRAK3, KIT, FMR1, BSCL2, HAX1, AGTR2, SAR1B, ANK3, ALDH5A1, DRD2, CCND1, CRHR1, UBE2G2, MAPT, IL17C, MIF, ATXN1, BHLHE41, SIRPA, HMOX1, PTPRS, PRSS1, UGT1A6,
FAM13A, KCNJ11, BAD, DAOA, CDH2, KMT2A, ADH1B, PTPN11, HMBS, MYC, CYP3A4, KIR3DS1, TWIST1, MEF2C, ACE2, ABCD1, KIR2DS5, SCN9A, CPA6, AOC1, OGG1, POR, MEFV, MIR182, JAK2,
MATN3, UNG, USP18, OTC, KCNMB1, HNF1A, DMPK, CD40LG, BACE1, F12, SERPINE2, PRKN, GLA, CFTR, IL4, PKHD1, SLC26A4, MLLT3, MIR93, TP73, COCH, MSX2, PPARG, SERPINE1, HIF1A,
CDKN2A, GALT, CERT1, ATG16L1, ABCG8, FLT3, PROZ, TRA, SELENOS, LPA, IGF2, CBS, BRCA1, MBD6, PMS2, SLC17A5, USB1, CP, IL12A, SREBF2, RAG2, CCR5, VDR, SCN8A, SFTPA2,
GRIK4, ACADS, NPM1, ITGA5, ICAM1, HLA-DQA1, CYP1A1, CAV3, UGT2B7, SACS, IGFBP3, ALDH2, IL10, RHD, ERCC2, CYP3A5, VEGFA, MPO, ADRA2B, MCOLN1, FGB, TYR, DICER1, GRIN3A, FGFR2,
SLC7A2, NME2, RNASE3, MC4R, POLQ, TOR1A, PLAGL1, VHL, SCN2A, HSPA1A, CYBA, IRF5, VWF, MYH7, MMP7, CHM, NFKBIA, FTO, CCDC6, GGCX, CYP2C19, DES, CYP1B1, ADAMTS18, CCR7,
IL2RA, DDX5, NQO1, MSMB, ACAN, IL17F, ENPP1, PCNA, STAT3, ARL3, NEUROD1, TP53, SLC6A3, SELP, RPS24, TDG, NPPB, RP1, PITX1, CSTA, IL12B, VIPR2, DDIT3, MIR196A2, GADD45A,
CRP, APOL1, F8, MBL2, HSPA1B, KIR2DL2, DRD4, LMNA, GLIS3, SHMT1, SLC22A4, KRT16, CERKL, ASXL1, XPC, BLM, CD14, HLA-B, TRD, IL23R, NAT2, RNF4, BAX, FUT2, SF3B1,
TGFBI, NLRP3, SNCA, HAMP, IL6, ERBB2, EPPIN, HTR2A, CXCR4, TPH2, VCP, TCF7L2, SLC19A1, NFE2L2, CST3, ROR2, COL4A4, PALB2, TIRAP, TOMM40, FABP2, CX3CR1, FOXC2, MSH6, MYO10,
GSTM1, RAN, EED, PINK1, LIPA, NDP, STAM2, IRS2, PLA2G7, CASR, LAMA2, UGT1A7, SDHD, TOP3A, CCL2, LRP5, MIR223, IFNG, IL1RN, DEFB4A, IL6ST, GBP1, SLC24A5, BLMH, PLAT,
TLR9, RHO, KITLG, IGF1, HFE, APP, SYN1, GTF2H4, APOE, SRD5A2, CALHM1, SETBP1, SLA, MLH1, FADS1, BCCIP, BRCA2, SULT1A1, CALR, EIF2AK3, MSH2, PLP1, HTR3A, NR1H2, MUTYH,
ITGB4, MYOC, APOA5, FKRP, EWSR1, CREB1, RGS4, OXTR, AGT, DMD, E2F1, XRCC3, CES1, PPOX, OPA1, SERPING1, CHST3, PON1, CLRN1, TLR6, MT-CO1, IRS3P, EGF, ATP7B, SPP1,
ERAP1, GRIA4, MT-TS1, THRA, SLC30A8, ACE, CYP19A1, CYP21A2, HLA-G, PABPN1, MAF, LHX4, FCGR3A, AKR1B10, DBH, CASK, EIF2B4, EDNRB, PRODH, MYL7, EPO, WFS1, PPARGC1A, HMGCS2, SLC34A3,
RGS2, KRAS, TNFRSF10B, ELOVL5, FSHR, GCK, ATRX, RETN, GJB2, MIR145, RB1, MIR494, NLRP12, PNPLA3, NR3C1, MYO9B, CXCL12, SYK, IL1A, EDN1, GHR, HYMAI, AR, COL6A1, POLG,
ACP1, GYPB, EGFR, PMP22, AGER, CDA, KIR2DS1, KLK3, HTR2C, TP63, MUC1, ITGAV, TTPA, FGF2, HMGCR, ADRB2, MT-TK, ABCC1, TARDBP, TRG, IDH1, NFKB1, LEPR, FH, GAA,
NCOA3, ZMAT3, DDX4, PLA2G6, GSTP1, UROS, SP1, CDKN1A, ARRB2, STAT4, PHC1, NRG1, CD3D, ABO, ANXA5, SOD2, CCL20, MSH5, F7, CARD8, COMT, ANKRD54, DGKH, G6PC2, UHRF1,
PDE2A, MAOA, PPP2R1B, MT-TM, PTPN22, ESR1, BCL2, MDM2, MMP3, CXCL5, TNF, DUX4L1, SBDS, RUNX2, MFN2, NR3C2, PHB1P3, ANGPTL4, CYP2D6, PNKD, IL1B, MIR143, GYPA, AK1, FASLG,
CYP3A7, AFP, CACNA1A, FADS2, MECP2, TIMP2, UGT1A1, SOD1, HLA-DRB1, MT-TH, IL18, STAT1, PROKR2, FTMT, PROC, IRS1, MC1R, PTPRN, EIF3A, FCGR3B, FCGR2A, CDK5R1, HLA-DQB1, FGFR1, HABP2,
ABCC8, BSG, SOS1, CYP2A6, BIRC5, NOS1, ENOX2
